Disease: pontocerebellar hypoplasia type 6
Species: Homo sapiens
Database: Rat Genome Database disease ontology annotations
Description: A pontocerebellar hypoplasia that is characterized by olivopontocerebellar hypoplasia and developmental delay, has material basis in autosomal recessive inheritance of mutation in the RARS2 gene.
Identifier: DOID:0060275
Synonyms: fatal infantile encephalopathy with mitochondrial respiratory chain defects; PCH6; RARS2-RELATED CONDITION
Parent terms: is a pontocerebellar hypoplasia
Evidence codes: EXP inferred from experiment; IAGP association of genotype and phenotype

Genes annotated directly (1):
- RARS2 (arginyl-tRNA synthetase 2, mitochondrial): EXP from CTD; IAGP from ClinVar; IAGP from OMIM; 16 more
